# MP_ABNORMAL_NEST_BUILDING_BEHAVIOR

Organism: Mus musculus
Source: MSigDB 2026.2.Mm, Mammalian Phenotype Ontology

deviation from the usual behavior of nesting animals to build sleeping nests out of any available materials, or of nesting animals to build nests to protect offspring

Members (44):
Adcy3, Atp13a2, Bdnf, Bex3, Cacng8, Camk2b, Cdkl5, Cntnap2, Crebbp, Crtc1, Dgcr8, Dvl1, Gabrb3, Gabrd, Gpr88, Gprasp2, Grin1, Gtf2ird1, Hivep2, Hmga2, Hnf4g, Iglon5, Kalrn, Kcnt1, Lrrc7,
Mecp2, Myt1l, Nacc1, Ndufs4, Npas3, Nrxn1, Pah, Pex5l, Ptprf, Scn1a, Sh3rf2, Shank2, Shank3, Snap91, Tuba1a, Ube3a, Ube3b, Usp46, Vrk3

Exact source: MP:0001447
